# Itgb3

Organism: Mus musculus
Source: miEAA, miRTarBase mature

microRNAs (8):
- mmu-miR-329-3p
- mmu-miR-1960
- mmu-miR-362-3p
- mmu-miR-148b-3p
- mmu-miR-1894-5p
- mmu-miR-677-5p
- mmu-miR-148a-3p
- mmu-miR-152-3p
